Phenotype: spindle-shaped cell
Species: Schizosaccharomyces pombe
Database: PomBase single-locus phenotype annotations
Description: A cell morphology phenotype observed in the vegetative growth phase of the life cycle in which a single cell grows in the form of a spindle, i.e. both cell tips are narrower and more pointed than normal.
Identifier: FYPO:0007230
Synonyms: spindle-shaped cell during vegetative growth; spindle-shaped vegetative cell
Parent terms: is a abnormal vegetative cell shape

Genes whose perturbation gives this phenotype (1):
- ags1 (cell wall alpha-1,3-glucan synthase Ags1): mok1- (unknown, Not assayed or wild type, microscopy) PMID:12673626
